Transcription factor: ZNF473 (zinc finger protein 473)
Species: Homo sapiens
Database: ChEA3 tissue library, skin
Content: genes co-expressed with the factor in samples of this tissue

Co-expressed genes (300):
SF3A3, RAE1, AAGAB, NR2C2AP, TWNK, GOT1, FKBPL, RAET1G, CAMP, DASS-161H22.6, ATP6V1G2-DDX39B, GRPEL1, ECE2, WDR54, CDK5RAP1, POLR1B, BTG4, DAXX, UBE2L6, PSENEN, S100A11, NAT10, SUGCT, UFD1, RP11-681L4.1,
NOP2, PSMC4, EIF6, EMG1, AC096579.13, FAM24B, OR7E91P, XXBAC-BPG181B23.6, MRPL24, RPS19, AP1M2, TPI1, RPIAP1, ISG20L2, TSFM, CIAPIN1, RP11-290P14.2, C19orf53, PPCDC, COPZ1, USP18, RP11-453E17.3, RP11-143H17.1, TRAIP, NDUFB9,
DQX1, TMX2, INTS9, SLC25A19, FASTKD5, NUTF2, SEC23B, SAA4, CH507-42P11.2, DHPS, DUSP13B, HMGB4, RP11-430K21.2, EDEM2, BCAP31, DPM2, PRDX2, ACTL6A, GAST, TMEM258, DRG1, PSME1, H1-7, HSF2BP, AC024592.12,
RP11-296A16.1, ERVK3-1, VGLL1, SCNM1, ABCF2, ROMO1, SAA2-SAA4, SLAMF9, TTI1, ALAS1, TUT1, SAP30BP, NOP10, SMIM22, CCDC51, CPA5, SNU13, FTHL18P, NSMCE1, DNAJA1P6, PGAP2, MRM2, APEX2, NOB1, AIMP2,
TVP23C-CDRT4, ZFP69B, RNF4, DPCD, RPP21, MRPS18A, RFC5, MCRS1, ADSL, EXOSC5, RP11-544M22.13, AUP1, KRTCAP2, ELOB, YRDC, MAGOH, NOP16, RANGRF, NCAPH, PDRG1, TDRKH, ERAL1, PPP1R11, ATP5MC2, AC245100.1,
ORMDL2, EIF4E2, OSCP1, SMYD5, IFITM1, GPN1, CHCHD4, EEF1AKMT1, KRT19P3, FBXO16, TOMM5, CCT3, COX6A1, CEP85, TMEM106C, PSMD13, SVOPL, BIK, KIF9, CKS2, MED27, NSFL1C, BOLA2B, TEX38, POLR1C,
UCK2, RSL1D1, AGTRAP, ILF2, MYBPHL, ENO1, UQCR10, ELL3, SIRPB2, RNF114, CLP1, RABGGTA, RACGAP1, TMBIM6, CDC45, UQCC2, RFC2, ATP6V1F, PARS2, TTLL4, HTATSF1P2, NOXRED1, L3MBTL2, GJB5, KARS1,
ACTG1P20, ACY1, ZNF691, SARS1, ZP4, GAPDH, MAD2L1BP, CDCA8, APOBEC3H, RP11-462H3.2, DCLRE1B, JPT1, SLC2A9, SYTL3, EOLA2, TMEM265, ZSWIM3, HAX1, RPL36, AHCY, HDAC1, IMMT, OTUB1, LAMTOR2, ZNF572,
DDOST, PRR13, TSR1, RP4-539M6.19, CTPS1, ANKRD13C-DT, TMEM179B, POLR2C, CDA, YARS1, NDUFA7, NBDY, PEX14, CHMP4A, ZNF485, AAAS, PAM16, RPP25L, GNPDA1, RP11-26H16.4, PRMT5, DHRS1, DPAGT1, ECH1, CKAP5,
AC018638.1, GOLT1A, CKS1B, SYCE3, OAS1, RP11-208G20.2, ISG20, STYXL1, JMJD7, ZFP57, TIGD6, SSR4, MEA1, POLR2G, ULBP2, ZFAND2A, ELP5, OR4D2, WDR3, C6orf52, MIF4GD, PRPF4, MRPL2, CETN2, PHF5A,
MRPL17, PRDX5, FAM86C2P, NUDT5, PSMB7, PPIH, MOB3C, OR10P1, EFTUD2, PADI3, RUVBL1, RP11-81A22.5, MTCO2P16, C10orf95, MED20, BEX2, ACO2, RP11-697E2.6, LAS1L, EIF3K, UBB, CCT7, RP13-565O16.2, SLC25A5, IMPDH2,
KNSTRN, RP11-548K12.9, SMIM26, CALR3, MUL1, TREM2, AC241377.1, RFT1, AURKA, NUP93, HMCES, TARS2, ZDHHC4, KIF24, NIFK, POLR2F, TIMM9, CRYGFP, TUBA1C, BORA, BUD23, NPM3, CDH16, ERCC6L, MGME1
